Organism: Homo sapiens
Source: Enrichr library GWAS Catalog 2025
Set type: genes mapped to variants associated with a trait
Resource: https://www.ebi.ac.uk/gwas

Genes (49):
ABCB11, ACTL8, AKAP9, APOC1, APOC2, APOC4, APOE, ARAP2, BCAM, CASP3, CEP164, CFAP91, CLPTM1, COG4, COLGALT2, COPRS, CYP51A1, DHRS9, DSCAML1, DTHD1, FXYD2, FXYD6, FXYD6-FXYD2, G6PC2, GPR156,
GRAMD1A, GSK3B, IGSF21, IL34, IRF2, KRIT1, LRRD1, MTERF1, MTSS2, NECTIN2, NR1I2, NRN1, NT5E, PDE7B, RELB, RGL1, SF3B3, SPC25, TOMM40, TSEN15, VAC14, ZNF30, ZNF599, ZNF792

Gene set: HIPPOCAMPAL VOLUME IN ALZHEIMERS DISEASE DEMENTIA
